# E2F4 MCF10A HG19

Organism: Homo sapiens
Source: ChEA3, ENCODE ChIP-seq library
Content: genes bound by the factor in one ENCODE ChIP-seq experiment

Putative targets (1843):
AASDHPPT, ABCA11P, ABCA17P, ABCB9, ABCC5, ABHD10, ABHD15, ABHD17A, ABHD8, ABI1, ABI3BP, ABRAXAS2, ACAD10, ACBD5, ACER3, ACO1, ACOT13, ACOX1, ACP2, ACSL4, ACTG1, ACTG2, ACTR2, ACYP1, ADAM17,
ADAMTS19, ADAMTS4, ADAT3, ADCK5, ADD3, ADGRA2, ADGRF4, ADH5, ADNP2, ADPRS, AFG1L, AGK, AGPAT1, AK1, AK2, AKIP1, AKIRIN1, AKR1B15, AKT1S1, AKT3, ALDH1A3, ALDH1B1, ALDH1L2, ALDOA, ALG8,
ALOXE3, ALPK1, AMDHD2, AMPD2, ANAPC11, ANAPC16, ANGPT1, ANGPTL4, ANK2, ANKFY1, ANKH, ANKRA2, ANKRD13C-DT, ANO8, ANP32A, AP1M1, AP2A2, APLF, APTX, AQP11, AREL1, ARF3, ARG2, ARHGAP18, ARHGDIA,
ARHGEF1, ARHGEF18, ARID1B, ARL2, ARL2-SNX15, ARMC8, ARPC1A, ARRDC2, ARRDC3, ART5, ASB8, ASF1B, ASL, ASPSCR1, ASXL1, ATF1, ATF2, ATF6, ATF7IP2, ATG13, ATG16L1, ATG2B, ATG7, ATG9A, ATL3,
ATP1A1, ATP1A1-AS1, ATP1B1, ATP23, ATP5IF1, ATP5MC3, ATP5MF, ATP5MF-PTCD1, ATP5PO, ATP6V0A1, ATP6V0E1, ATP6V1F, ATPSCKMT, ATR, ATRX, ATXN2, ATXN7, ATXN7L3B, AXIN2, B2M, B3GALT4, B3GNT3, B4GALNT1, B4GALT1, BACH2,
BAG3, BAG5, BAK1, BATF3, BAZ2B, BBOX1, BBS2, BBS5, BCAT2, BCKDK, BCL2A1, BCL2L13, BCL2L2, BCL2L2-PABPN1, BDH2, BDKRB2, BFAR, BIRC2, BIRC3, BLVRA, BMS1P4, BNIP2, BOLA1, BPNT1, BRAP,
BRAT1, BRD10, BRF1, BRF2, BRI3, BRK1, BRMS1, BRWD1, BSDC1, BSN-DT, BTAF1, BTBD1, BTC, BTN2A3P, BYSL, C1D, C1GALT1C1, C1QL4, C1QTNF2, C1R, C1RL, C2CD3, C2CD4C, CABIN1, CACHD1,
CALB2, CALR, CAMK1, CAMK2D, CAMKMT, CAMLG, CANT1, CAP2, CAPG, CAPNS1, CAPRIN1, CARHSP1, CASC2, CASP4, CASP8, CASTOR1, CAV1, CAVIN2, CAVIN3, CBLC, CBR1, CBR4, CBX5, CCDC102B, CCDC117,
CCDC127, CCDC149, CCDC159, CCDC163, CCDC167, CCDC169, CCDC169-SOHLH2, CCDC180, CCDC191, CCDC24, CCDC28A, CCDC43, CCDC47, CCDC51, CCDC57, CCDC71, CCDC71L, CCDC80, CCDC86, CCDC88C, CCM2, CCNA2, CCND2, CCNH, CCT2,
CCT6A, CD274, CD2BP2, CD40, CD47, CD55, CD68, CD81, CDC27, CDC42, CDC42EP2, CDC42SE1, CDC50A, CDH24, CDK2, CDK5RAP1, CDK5RAP2, CDK7, CDKAL1, CDKN2AIP, CDV3, CEP120, CEP126, CEP290, CEP41,
CEP63, CEP72, CEP85, CES2, CES4A, CFAP57, CFAP58, CFAP70, CFDP1, CFH, CFI, CGGBP1, CHCHD2, CHCHD4, CHD6, CHD8, CHI3L1, CHM, CHMP5, CHN1, CHPF, CHST7, CIAO2A, CIB2, CIBAR1-DT,
CIITA, CINP, CISD3, CLCN7, CLIC4, CLINT1, CLIP4, CLK1, CLK2, CLN3, CLXN, CMAS, CMC4, CMPK1, CMPK2, CMTR1, CMTR2, CNDP2, CNOT6L, CNRIP1, CNTROB, COA5, COG3, COG6, COG7,
COG8, COL13A1, COLGALT1, COMMD1, COPS2, COPS6, COPS9, COQ5, COQ9, COX16, COX17, COX6A1, COX6B1, COX7A2, COX8A, CPEB3, CPNE1, CPS1, CPSF6, CPSF7, CPTP, CR2, CRBN, CREBZF, CRK,
CSAD, CSGALNACT2, CSTA, CTBS, CTCF, CTNNBL1, CTSB, CTTNBP2, CTU2, CUL1, CUL2, CUL4A, CUL7, CUL9, CWF19L1, CXCL10, CYB561, CYB561D2, CYFIP1, CYP27B1, DAD1, DBNL, DCAF11, DCAF13, DCAF4,
DCAF5, DCAF8, DCDC1, DCP2, DCTN1, DCTN3, DCUN1D5, DDB1, DDOST, DDRGK1, DDX12P, DDX19A, DDX23, DDX27, DDX46, DDX59, DDX6, DECR2, DEF6, DENND10, DENND10P1, DEPDC7, DEPTOR, DET1, DGAT1,
DGCR2, DGCR6, DHRS1, DHRS13, DHRS7, DHX34, DHX35, DHX40, DIAPH1, DICER1-AS1, DIS3, DISP1, DKC1, DKK2, DLL4, DMAC2L, DNAAF1, DNAAF11, DNAH14, DNAI7, DNAJC1, DNAJC11, DNAJC14, DNAJC18, DNAJC2,
DNAJC8, DNASE2, DNM3, DNMT3A, DNTTIP1, DNTTIP2, DOCK4, DOHH, DOLK, DOLPP1, DPF2, DPH1, DPH3, DPM3, DPP7, DPY19L4, DPY30, DRAP1, DRC3, DRG1, DRG2, DSTYK, DTX3L, DUOXA1, DUSP11,
DUSP5, DUSP6, DYM, DYNC1H1, DYNC1I1, DYNC2I2, DYNC2LI1, DYNLRB2, DYNLT3, EAPP, EARS2, ECD, ECE2, EDA2R, EDC4, EFHC1, EFHD2, EFNA4, EGR4, EHD1, EHD2, EHF, EHHADH, EID1, EID2,
EIF2A, EIF2B3, EIF2B4, EIF2D, EIF3D, EIF3G, EIF3M, EIF4EBP3, EIF4G1, EIF4G2, EIPR1, ELF4, ELP2, ELP4, EMB, EMC2, EMC3, EMC4, ENOX2, ENPP5, ENTPD3, ENTR1, EPB41L2, EPG5, EPM2AIP1,
ERCC5, ERCC8, EREG, ERGIC1, ERH, ERI2, ERICH6, ERLIN2, ERN1, ESR2, ESRP2, ESYT3, ETAA1, ETFRF1, ETHE1, ETNK1, ETV3, EVI2A, EXD3, EXOC1, EXOC7, EXOSC3, EXOSC6, EYA3, EZR,
FAAH2, FAF1, FAM120AOS, FAM149B1, FAM167A, FAM234A, FAM66B, FAM8A1, FAN1, FANCD2, FANCL, FAP, FARSA, FAS, FASTKD2, FASTKD3, FASTKD4, FASTKD5, FBXL13, FBXL20, FBXL3, FBXL8, FBXO21, FBXO28, FBXO31,
FBXO43, FBXO7, FBXW5, FCF1, FCSK, FDX2, FEM1B, FER, FGD1, FHAD1, FHIP1B, FIGN, FIP1L1, FITM2, FKBP1A, FKBP1A-SDCBP2, FKBP4, FKBP8, FLRT2, FNBP1L, FOSL1, FOXO1, FPGT, FPGT-TNNI3K, FRAT1,
FRMD3, FRMD8, FRMPD1, FRRS1, FSD1L, FSTL3, FUCA1, FUNDC1, FYCO1, FZD4, G2E3, GABARAPL2, GADD45A, GADD45GIP1, GALE, GALNT11, GALNT14, GALT, GAPVD1, GATAD1, GATD1, GBA1, GBP1, GCH1, GCLC,
GCSH, GDE1, GEMIN2, GEMIN4, GEMIN6, GEMIN7, GET1, GFOD1, GFOD2, GFOD3P, GGCT, GGCX, GGN, GGNBP2, GHDC, GHITM, GINS1, GINS4, GIT2, GLB1L, GLCCI1, GLI4, GLRA3, GLRX, GLRX3,
GMFB, GNA13, GNAI1, GNB4, GNL2, GNL3, GNPDA1, GNPDA2, GOLGA1, GOLM1, GORASP1, GOT2, GPALPP1, GPATCH3, GPBP1L1, GPC6, GPD1L, GPHRA, GPHRB, GPR160, GPR180, GPR20, GPR63, GPR87, GPX4,
GRAMD1C, GRB7, GRHL1, GRHPR, GRPEL2, GSTK1, GSTM4, GSTO2, GTF2E1, GTF3A, GTF3C3, GTPBP4, GUF1, GUK1, GUSBP1, GUSBP4, H1-10, H1-10-AS1, H1-4, H1-5, H2AC25, H2AC6, H2AJ, H2BC10, H2BC5,
H3-3A, H3-3B, H3C3, H3C8, H4C13, H4C16, HADH, HAPLN3, HARBI1, HAS3, HBS1L, HDHD2, HEATR3, HEATR5B, HEATR6, HECA, HECTD3, HERPUD2, HEXB, HEY1, HIF1A, HIF1AN, HIGD1A, HILPDA, HK1,
HLA-E, HLA-H, HMGA2, HMGCL, HNRNPA1L2, HPCAL4, HPDL, HPS1, HPS3, HSBP1L1, HSCB, HSD17B7, HSD17B7P2, HSDL1, HSF2BP, HSPA4, HTATSF1, HTRA1, HTT-AS, ICE2, IDH2, IDI1, IDS, IFI27, IFI30,
IFIT1, IFITM1, IFITM3, IFNGR1, IFT122, IFT43, IFT56, IFT57, IFT81, IGBP1, IL10RB, IL11RA, IL15, IL17RC, IL1R2, IL20RB, IMP3, IMPDH2, ING3, ING5, INPP5J, INTS6L, IP6K2, IPO4, IPO7,
IPPK, IRF5, IRS1, ISCA1, ISG15, ITPRIPL2, ITSN2, JAG2, JPT1, JUNB, KANK2, KARS1, KBTBD7, KCNG1, KCNJ2-AS1, KCTD14, KCTD5, KDM1A, KDM3A, KDM5A, KDM5C, KEAP1, KGD4, KHNYN, KIAA1191,
KIDINS220, KIF18A, KIF20B, KIF5C, KIF6, KIFBP, KIN, KLC1, KLHL17, KLHL2, KLHL20, KLHL27, KLHL7, KRABD4, KRABD5, KRT16, KRT6A, KRT7, KRT8, KRTCAP2, KXD1, LACTB2, LAMP1, LAMP2, LANCL1,
LAS1L, LBH, LCA5, LCMT1, LCOR, LCORL, LDAF1, LGALS3, LGMN, LHX2, LINC00114, LINC00115, LINC00254, LINC01433, LINS1, LIPT2, LMBR1L, LMLN, LMO1, LMOD1, LMTK2, LOXL2, LPIN1, LRATD1, LRRC41,
LRRC58, LRRC66, LRRC8B, LRRC8C-DT, LRRC8E, LRRIQ1, LRRIQ3, LSM1, LSM4, LY6E-DT, LYPLA1, LYSMD4, LZTR1, MACROD1, MAD1L1, MAF, MAGOH, MAGT1, MAK, MAK16, MAMLD1, MAN2A1, MAN2B1, MANBA, MANBAL,
MAP2K1, MAP3K1, MAP3K13, MAP3K20, MAP3K5, MAPK14, MAPK6, MAPK9, MAPT, MARCHF5, MARCHF8, MARCKSL1, MARK3, MAST3, MAT2B, MATCAP2, MBNL3, MBP, MBTPS1, MCM2, MCUB, MDH1B, MDH2, MDP1, ME2,
MEA1, MECR, MED18, MED21, MED23, MED25, MED27, MED31, MED4, MED8, MEF2B, MEGF8, MELK, MEST, METAP1, METTL14, METTL23, METTL27, MFHAS1, MFN1, MFSD2A, MIA2, MICAL1, MICU1, MIGA1,
MILIP, MINDY1, MINDY3, MIR100HG, MIR1281, MIR1306, MIR132, MIR1469, MIR1908, MIR205HG, MIR22, MIR3175, MIR3180-4, MIR3660, MIR3917, MIR4276, MIR4453HG, MIR4470, MIR4651, MIR548C, MIR564, MIR632, MIS18A, MLF1, MLF2,
MLH1, MLLT11, MLLT3, MMAB, MNAT1, MOB1B, MOCS2, MOGS, MON2, MORF4L2, MORN5, MPP1, MPV17, MRAP2, MRC2, MREG, MRI1, MRM1, MRPL10, MRPL11, MRPL16, MRPL19, MRPL2, MRPL20, MRPL39,
MRPL4, MRPL43, MRPL45, MRPL45P2, MRPL46, MRPL50, MRPL52, MRPL9, MRPS10, MRPS12, MRPS14, MRPS15, MRPS16, MRPS18A, MRPS28, MRPS34, MRPS5, MRTFB, MSH3, MSN, MSRB2, MT1E, MT1L, MTARC2, MTCP1,
MTFR2, MTHFSD, MTMR11, MTO1, MTPAP, MTRNR2L6, MTX1, MYB, MYCBP, MYO1B, MYO5B, NAA25, NADK2, NAF1, NAGA, NAPB, NAPRT, NARS2, NAT9, NAXD, NCAPG2, NCOA5, NCSTN, NDEL1, NDFIP2,
NDST4, NDUFA1, NDUFA10, NDUFA12, NDUFA7, NDUFAF2, NDUFAF4, NDUFB6, NDUFB8, NDUFB9, NDUFV1, NDUFV2, NECAB3, NEIL2, NEK10, NEK9, NELL2, NETO2, NEU3, NEURL2, NF1, NFE2, NFE2L1, NFE2L2, NFKB1,
NFRKB, NFYB, NHP2, NIPA2, NISCH, NIT2, NKIRAS2, NKX2-5, NLE1, NME9, NMU, NOA1, NOAZFP, NOC2L, NOCT, NOL9, NOP53, NOP56, NPDC1, NPHP4, NPR1, NPRL3, NPY1R, NR1D1, NR2C1,
NR4A3, NRAD1, NRBF2, NRBP1, NRBP2, NRN1L, NRP2, NSMCE2, NSMCE3, NSUN5, NSUN6, NTAQ1, NUBP2, NUDT22, NUDT6, NUFIP1, NUP188, NUP85, NUP93, NXF1, NXPE3, OAZ2, OCIAD2, ODF2, ORMDL1,
ORMDL3, OS9, OSBPL1A, OSBPL5, OSBPL8, OST4, OTULINL, OVOL2, OXTR, P3H1, P4HA3, PAAF1, PABIR3, PABPC4, PACRGL, PAK2, PAPOLG, PAQR4, PARP11, PARP14, PARVA, PCDH15, PCDH19, PCDHB12, PCGF1,
PCM1, PCTP, PDCD4, PDE12, PDIA3, PDIK1L, PDLIM7, PDP1, PDPN, PDSS2, PDXDC1, PDXDC2P, PDZD7, PDZD8, PDZD9, PEF1, PEG10, PER3, PERP, PES1, PEX11G, PEX13, PEX14, PEX16, PEX26,
PGBD1, PGK1, PGM2, PGRMC1, PHC3, PHF21A, PHLDA1, PHYH, PICK1, PIDD1, PIGG, PIGL, PIGM, PIGN, PIGV, PIK3IP1, PIK3R4, PILRB, PIM3, PIP4K2A, PIP4K2C, PJA1, PKIG, PKNOX1, PLA2R1,
PLAT, PLAUR, PLCXD1, PLD3, PLD6, PLEKHA2, PLEKHA5, PLEKHA8, PLEKHF2, PLEKHH2, PLPP1, PLPPR2, PLS1, PMPCA, PMVK, PNKD, PNRC2, POGLUT1, POLD2, POLDIP2, POLR1C, POLR1H, POLR2B, POLR2C, POLR2F,
POLR2J3, POLR2L, POLR2M, POLR3D, POLR3GL, POLR3K, POP4, POT1, PPAN, PPAN-P2RY11, PPARD, PPAT, PPCDC, PPCS, PPFIBP1, PPIE, PPIH, PPM1F, PPM1J, PPP1CA, PPP1R12A, PPP1R14B, PPP1R15A, PPP1R42, PPP4R1L,
PPP4R4, PPP6R2, PRDX2, PRELID2, PREPL, PRG4, PRKAG1, PRKD1, PRKD2, PRKRA, PRKRIP1, PRKX, PRMT3, PROCR, PRP4K, PRPF18, PRPF38B, PRPF6, PRPSAP1, PRPSAP2, PRRC2C, PSAT1, PSMA4, PSMB6, PSMC6,
PSMD10, PSMD8, PSMG3, PSMG3-AS1, PTAFR, PTCD1, PTDSS2, PTGFRN, PTGS2, PTN, PTPMT1, PTPN22, PTPRE, PTRH2, PUS7, PYCR2, QDPR, QRICH1, R3HCC1, RAB2A, RAB3D, RAB3GAP2, RAB4B, RAB4B-EGLN2, RAB7A,
RAB9B, RABGGTA, RABGGTB, RAD21L1, RAD51AP1, RALA, RALGPS2, RANBP2, RAP1GDS1, RASA3, RASGEF1B, RASGRP1, RBFA, RBM12, RBM14, RBM14-RBM4, RBM19, RBM23, RBM34, RBM41, RBM8A, RBMS2, RBMX2, RCC1, RCC1L,
RCN1, RCN2, RDH11, REL-DT, RELL2, RELT, REPS1, REXO4, RFT1, RFXAP, RGL2, RHBDF2, RHOF, RIDA, RIN3, RING1, RIPK4, RNASE7, RNASEH1, RNASEH1-DT, RNASEH2A, RND3, RNF114, RNF121, RNF144B,
RNF166, RNF170, RNF185, RNF2, RNF20, RNF32, RNF7, RNF8, RNPEP, RNPS1, ROCK1, RP2, RPAIN, RPGRIP1L, RPIA, RPL10, RPL23AP53, RPL31, RPL35A, RPL36, RPL36A, RPL36A-HNRNPH2, RPL38, RPLP1, RPN1,
RPP14, RPRD1A, RPS10, RPS10-NUDT3, RPS15, RPS19, RPS21, RPS27, RPS3, RPS4X, RPS6KB2, RPTOR, RRAGA, RRP15, RRP8, RSBN1, RSBN1L, RSF1, RSL1D1, RSL24D1, RSPH3, RSPH4A, RTL8B, RTL8C, RTN1,
RTN4IP1, S100A16, SAFB2, SAMD12, SAMD13, SAP30BP, SAP30L-AS1, SAR1A, SAR1B, SARNP, SASH1, SAT2, SAXO6, SBNO2, SC5D, SCAF4, SCAP, SCARB2, SCARNA17, SCD5, SCEL, SCN2A, SCNM1, SCPEP1, SCRN2,
SDC1, SDC4, SDCBP2, SDF4, SDHA, SDHC, SDR39U1, SEC13, SEC22B, SEC24C, SEH1L, SELENOS, SERHL, SERPINB8, SETD4, SETD7, SETDB1, SETDB2, SF3B1, SF3B5, SFXN1, SGCB, SGSM3, SH3BGRL2, SH3BP2,
SH3D19, SH3GLB1, SHLD2, SHQ1, SIKE1, SIRT6, SKAP2, SKP2, SLC11A2, SLC14A2, SLC16A4, SLC16A9, SLC19A1, SLC1A4, SLC20A1, SLC25A11, SLC25A12, SLC25A16, SLC25A27, SLC25A30, SLC25A39, SLC25A48, SLC25A5, SLC25A5-AS1, SLC26A2,
SLC30A5, SLC31A2, SLC35B3, SLC35B4, SLC35F5, SLC35G1, SLC38A6, SLC38A7, SLC39A6, SLC39A9, SLC4A11, SLC5A6, SLC68A1, SLC6A15, SLC6A9, SLC75A1, SLC9A9, SLF1, SMAD4, SMARCD1, SMARCD2, SMARCE1, SMC4, SMG5, SMG8,
SMIM26, SMOC1, SMPD2, SMS, SMUG1, SMYD3, SMYD5, SNAI2, SNHG11, SNHG3, SNHG6, SNHG7, SNORD111B, SNORD22, SNORD44, SNORD47, SNORD49A, SNORD70, SNORD76, SNRNP27, SNRNP35, SNRNP40, SNRPA, SNRPF, SNU13,
SNURF, SNX10, SNX19, SNX3, SNX9, SOD1, SORD, SOWAHD, SOX13, SOX2, SOX4, SOX7, SPA17, SPACA5, SPAG8, SPATA2, SPATA4, SPCS3, SPG21, SPIN2B, SPINT2, SPPL3, SPRYD3, SPRYD4, SPSB1,
SPSB2, SPTSSA, SPTY2D1, SQOR, SRA1, SREK1IP1, SRP19, SRP54, SRPRA, SRPX2, SRR, SRRM3, SRSF6, SRSF9, SS18, SS18L2, SSH3, SSR1, SSRP1, ST14, ST7, ST8SIA4, STAG2, STAG3L4, STAM,
STARD8, STAT1, STEAP1, STIM2, STIMATE, STING1, STK11IP, STK16, STK26, STK36, STK38, STMN1, STOML1, STRAP, STX10, STX3, STYK1, SUGT1, SUGT1P1, SULF2, SUMF2, SUN1, SUPT5H, SUPV3L1, SURF6,
SVBP, SWI5, SYDE2, SYNJ2BP, SYNJ2BP-COX16, SYP, SYS1-DBNDD2, SYT8, TAB1, TACSTD2, TADA3, TAF13, TAF1C, TARBP1, TATDN1, TBC1D13, TBC1D2, TBC1D22A, TBC1D30, TBCC, TBCD, TBX1, TBXAS1, TCIRG1, TCTN1,
TCTN2, TDG, TDRD5, TEAD4, TEF, TEFM, TENT4B, TERF2, TERF2IP, TERT, TFCP2, TGDS, TGFA, TGFB1, TGM2, THOC1, THSD1P1, THUMPD1, TIMCC, TIMM44, TIMM8A, TIMM8B, TIMP1, TINF2, TJAP1,
TKT, TLCD5, TLNRD1, TM2D1, TM2D2, TM9SF2, TMBIM4, TMCC2, TMEM106C, TMEM120A, TMEM120B, TMEM135, TMEM141, TMEM147, TMEM14A, TMEM156, TMEM161B, TMEM168, TMEM175, TMEM184B, TMEM185B, TMEM208, TMEM217, TMEM222, TMEM35B,
TMEM42, TMEM67, TMEM71, TMEM9, TMSB10, TMSB15B, TMT1A, TNC, TNFAIP8, TNFRSF1A, TNFSF13, TNFSF9, TNIP2, TNPO2, TOMM20, TOP3B, TOR1A, TOR1AIP2, TP53, TP53RK, TPH2, TPK1, TPP1, TPRKB, TPST1,
TRAF2, TRAFD1, TRAK1, TRAK2, TRAM1, TRAPPC2L, TRAPPC5, TRIAP1, TRIM15, TRIM4, TRIM68, TRMT11, TRPC3, TRPM4, TRPM7, TRPS1, TRPT1, TRRAP, TSC22D2, TSEN15, TSFM, TSPAN15, TSPAN3, TSPAN5, TSTD1,
TTC21A, TTC39B, TTC5, TTF1, TTPA, TUBB6, TUBE1, TULP3, TWF2, TXNDC17, TXNDC9, TXNRD2, TXNRD3, TYW2, UBA1, UBA3, UBALD1, UBE2D1, UBE2D2, UBE2G1, UBE2L3, UBE2Q2P1, UBOX5, UBQLN2, UBXN7,
UCK1, UCP1, UEVLD, UGDH, UHRF2, ULBP2, UNKL, UPF2, UPF3B, UPRT, UQCC1, URM1, UROD, USP14, USP18, USP19, USP2, USP9X, UTP20, UTP6, VAPB, VASP, VAT1, VBP1, VCAN,
VCF1, VGLL4, VMP1, VPS13B, VPS18, VPS26C, VPS33B, VPS39, VPS41, VSIG10, VSNL1, VTI1A, VTI1B, VWA3B, WASHC3, WDFY2, WDPCP, WDR18, WDR19, WDR20, WDR27, WDR31, WDR33, WDR36, WDR44,
WDR53, WDR55, WDR62, WDR83, WDR87, WDTC1, WFDC3, WLS, WNT11, WSB1, XPA, XPO4, XPO7, XRCC1, YIPF4, YOD1, YTHDC1, YWHAE, ZBED8L, ZBTB14, ZBTB17, ZBTB3, ZBTB33, ZBTB43, ZBTB8A,
ZC3H10, ZC3H13, ZC3H18, ZC3HAV1L, ZCCHC9, ZDBF2, ZDHHC13, ZDHHC16, ZDHHC24, ZDHHC3, ZFAND4, ZFAND6, ZFP37, ZFR, ZKSCAN3, ZNF100, ZNF101, ZNF136, ZNF138, ZNF141, ZNF148, ZNF165, ZNF17, ZNF197, ZNF20,
ZNF205, ZNF211, ZNF217, ZNF224, ZNF239, ZNF25, ZNF253, ZNF254, ZNF266, ZNF267, ZNF273, ZNF282, ZNF324B, ZNF326, ZNF354A, ZNF354B, ZNF37A, ZNF396, ZNF397, ZNF419, ZNF425, ZNF430, ZNF431, ZNF443, ZNF449,
ZNF468, ZNF483, ZNF488, ZNF521, ZNF530, ZNF543, ZNF548, ZNF549, ZNF552, ZNF563, ZNF576, ZNF589, ZNF621, ZNF622, ZNF638, ZNF644, ZNF653, ZNF674, ZNF680, ZNF696, ZNF700, ZNF707, ZNF708, ZNF709, ZNF724,
ZNF786, ZNF799, ZNF805, ZNF816, ZNF816-ZNF321P, ZNF821, ZNF836, ZNF837, ZNF841, ZNF850, ZNF875, ZNG1C, ZNHIT6, ZSCAN21, ZSCAN23, ZSCAN25, ZUP1, ZXDB
